GO term: positive regulation of endothelial cell differentiation
Species: Macaca mulatta
Database: Gene Ontology annotations
Description: Any process that activates or increases the frequency, rate or extent of endothelial cell differentiation.
Identifier: GO:0045603
Synonyms: up regulation of endothelial cell differentiation; up-regulation of endothelial cell differentiation; upregulation of endothelial cell differentiation
Parent terms: is a positive regulation of epithelial cell differentiation; is a regulation of endothelial cell differentiation
Regulates: positively regulates endothelial cell differentiation
Aspect: biological process
Evidence codes: IEA electronic annotation

Genes annotated directly: involved in, IEA (8):
- ACVRL1 (activin A receptor like type 1)
- ATOH8 (atonal bHLH transcription factor 8)
- BMP4 (bone morphogenetic protein 4)
- BMP6 (bone morphogenetic protein 6)
- BTG1 (BTG anti-proliferation factor 1)
- GDF2 (growth differentiation factor 2)
- TMEM100 (transmembrane protein 100)
- VEZF1 (vascular endothelial zinc finger 1)
